Organism: Pseudomonas aeruginosa PAO1
Source: Gene Ontology annotations
Aspect: biological process
Evidence codes: IEA electronic annotation

Genes annotated directly (2):
- etfB (electron transfer flavoprotein subunit beta): involved in, IEA
- PA0743 (NAD-dependent L-serine dehydrogenase): involved in, IEA

Further genes annotated to more specific terms (170):
acnA, acnB, algL, ansB, antB, arcA, arcD, aroQ1, aroQ2, aruB, aruC, aruD, aruE, aruF, aruG, aruH, aruI, aruS, atuD, bkdA1, bkdA2, coaC, dadA, dauA, dauB,
davD, dsdA, etfA, fadA, fadB, fadD1, fahA, gbuA, gcdH, gcl, gcvH1, gcvH2, gcvP1, gcvP2, gcvT, gcvT2, gdhB, glcB, glcD, glcF, gpuA, hmgA, hpaA, hpcC, hpd,
hutG, hutH, hutI, hutU, kynA, kynB, kynU, liuA, liuB, liuC, liuD, liuE, ltaE, maiA, mdlC, mmsA, mmsB, nadC, oruR, PA0130, PA0242, PA0266, PA0449, PA0467, PA0473,
PA0656, PA0666, PA0744, PA0745, PA0747, PA0793, PA0794, PA0851, PA0879, PA0902, PA1018, PA1022, PA1023, PA1061, PA1187, PA1240, PA1252, PA1253, PA1254, PA1259, PA1266, PA1267, PA1535, PA1628, PA1629,
PA1631, PA1638, PA1737, PA1748, PA1821, PA2085, PA2324, PA2325, PA2330, PA2346, PA2347, PA2355, PA2449, PA2473, PA2550, PA2767, PA2815, PA2841, PA2871, PA2940, PA3174, PA3175, PA3286, PA3416, PA3427,
PA3454, PA3589, PA3590, PA3591, PA3667, PA3741, PA3844, PA4041, PA4122, PA4128, PA4401, PA4435, PA4636, PA4772, PA4796, PA4872, PA4980, PA4983, PA4994, PA4995, PA5079, PA5084, PA5093, PA5106, PA5326,
PA5371, PA5400, pcaB, pcaF, pcaH, pcaQ, phhA, phhC, phhR, pobA, pqsL, prpB, prpC, prpD, putA, sdaA, sdaB, speA, tesB, xylY

GO term: carboxylic acid catabolic process
The chemical reactions and pathways resulting in the breakdown of carboxylic acids, any organic acid containing one or more carboxyl (-COOH) groups.
Identifier: GO:0046395
Synonyms: carboxylic acid breakdown; carboxylic acid catabolism; carboxylic acid degradation
Parent terms: is a carboxylic acid metabolic process; is a small molecule catabolic process
Child terms with annotated genes: sulfur amino acid catabolic process (2); aromatic amino acid catabolic process (23); branched-chain amino acid catabolic process (14); alginic acid catabolic process (1); dicarboxylic acid catabolic process (2); monocarboxylic acid catabolic process (81); proteinogenic amino acid catabolic process (73); non-proteinogenic amino acid catabolic process (15)
